Cerebellar Dysmetria
Homo sapiens, DisGeNET, all sources

UMLS: C0234162
Class: Finding

Score 0.3 or more (4):
- RFC1 (replication factor C subunit 1)
- SNX14 (sorting nexin 14)
- RPL27A (ribosomal protein L27a)
- SCN8A (sodium voltage-gated channel alpha subunit 8)

Score 0.1 to 0.3 (123):
- ABCB7 (ATP binding cassette subfamily B member 7)
- ATP1A3 (ATPase Na+/K+ transporting subunit alpha 3)
- KIF1A (kinesin family member 1A)
- CAV1 (caveolin 1)
- ERCC8 (ERCC excision repair 8, CSA ubiquitin ligase complex subunit)
- TPP1 (tripeptidyl peptidase 1)
- CRAT (carnitine O-acetyltransferase)
- ATN1 (atrophin 1)
- ELN (elastin)
- FMR1 (fragile X messenger ribonucleoprotein 1)
- FXN (frataxin)
- B4GALNT1 (beta-1,4-N-acetyl-galactosaminyltransferase 1)
- GJB1 (gap junction protein beta 1)
- GRID2 (glutamate ionotropic receptor delta type subunit 2)
- GRM1 (glutamate metabotropic receptor 1)
- GTF2I (general transcription factor IIi)
- IFRD1 (interferon related developmental regulator 1)
- ITPR1 (inositol 1,4,5-trisphosphate receptor type 1)
- KCNC1 (potassium voltage-gated channel subfamily C member 1)
- LIMK1 (LIM domain kinase 1)
- MAG (myelin associated glycoprotein)
- MRE11 (MRE11 double strand break repair nuclease)
- NEU1 (neuraminidase 1)
- OPA1 (OPA1 mitochondrial dynamin like GTPase)
- OPHN1 (oligophrenin 1)
- PDYN (prodynorphin)
- PLP1 (proteolipid protein 1)
- PPP2R2B (protein phosphatase 2 regulatory subunit Bbeta)
- PRKCG (protein kinase C gamma)
- PRNP (prion protein (Kanno blood group))
- PEX2 (peroxisomal biogenesis factor 2)
- RARS1 (arginyl-tRNA synthetase 1)
- RFC2 (replication factor C subunit 2)
- ATXN1 (ataxin 1)
- ATXN2 (ataxin 2)
- ATXN7 (ataxin 7)
- SCN2A (sodium voltage-gated channel alpha subunit 2)
- SLC9A1 (solute carrier family 9 member A1)
- SPTBN2 (spectrin beta, non-erythrocytic 2)
- TBP (TATA-box binding protein)
- TOP3A (DNA topoisomerase III alpha)
- TTPA (alpha tocopherol transfer protein)
- UCHL1 (ubiquitin C-terminal hydrolase L1)
- VLDLR (very low density lipoprotein receptor)
- CLIP2 (CAP-Gly domain containing linker protein 2)
- XRCC1 (X-ray repair cross complementing 1)
- XRCC4 (X-ray repair cross complementing 4)
- LAGE3 (L antigen family member 3)
- ACOX2 (acyl-CoA oxidase 2)
- PLA2G6 (phospholipase A2 group VI)
- DEGS1 (delta 4-desaturase, sphingolipid 1)
- GPAA1 (glycosylphosphatidylinositol anchor attachment 1)
- SQSTM1 (sequestosome 1)
- CACNA1G (calcium voltage-gated channel subunit alpha1 G)
- BAZ1B (bromodomain adjacent to zinc finger domain 1B)
- CTDP1 (CTD phosphatase 1)
- CACNA2D2 (calcium voltage-gated channel auxiliary subunit alpha2delta 2)
- ADGRG1 (adhesion G protein-coupled receptor G1)
- PEX16 (peroxisomal biogenesis factor 16)
- ATG5 (autophagy related 5)
- PMPCB (peptidase, mitochondrial processing subunit beta)
- GTF2IRD1 (GTF2I repeat domain containing 1)
- PUM1 (pumilio RNA binding family member 1)
- TECPR2 (tectonin beta-propeller repeat containing 2)
- AP5Z1 (adaptor related protein complex 5 subunit zeta 1)
- ATP6AP2 (ATPase H+ transporting accessory protein 2)
- STUB1 (STIP1 homology and U-box containing protein 1)
- WARS2 (tryptophanyl tRNA synthetase 2, mitochondrial)
- NOP56 (NOP56 ribonucleoprotein)
- YME1L1 (YME1 like 1 ATPase)
- KIF1C (kinesin family member 1C)
- AFG3L2 (AFG3 like matrix AAA peptidase subunit 2)
- POLR3A (RNA polymerase III subunit A)
- SETX (senataxin)
- SPART (spartin)
- NFASC (neurofascin)
- PMPCA (peptidase, mitochondrial processing subunit alpha)
- CAMTA1 (calmodulin binding transcription activator 1)
- SYNE1 (spectrin repeat containing nuclear envelope protein 1)
- PIK3R5 (phosphoinositide-3-kinase regulatory subunit 5)
- PLD3 (phospholipase D family member 3)
- ATXN10 (ataxin 10)
- ABHD12 (abhydrolase domain containing 12, lysophospholipase)
- HIBCH (3-hydroxyisobutyryl-CoA hydrolase)
- SACS (sacsin molecular chaperone)
- TBL2 (transducin beta like 2)
- PNPLA8 (patatin like domain 8, phospholipase A2)
- TIMMDC1 (translocase of inner mitochondrial membrane domain containing 1)
- PTRH2 (peptidyl-tRNA hydrolase 2)
- TMEM106B (transmembrane protein 106B)
- GTPBP2 (GTP binding protein 2)
- TTC19 (tetratricopeptide repeat domain 19)
- ADPRS (ADP-ribosylserine hydrolase)
- ANO10 (anoctamin 10)
- MSTO1 (misato mitochondrial distribution and morphology regulator 1)
- DARS2 (aspartyl-tRNA synthetase 2, mitochondrial)
- CWF19L1 (CWF19 like cell cycle control factor 1)
- POLR3B (RNA polymerase III subunit B)
- NGLY1 (N-glycanase 1)
- ERMARD (ER membrane associated RNA degradation)
- COQ8A (coenzyme Q8A)
- GJC2 (gap junction protein gamma 2)
- MYORG (myogenesis regulating glycosidase)
- PIEZO2 (piezo type mechanosensitive ion channel component 2)
- IRF2BPL (interferon regulatory factor 2 binding protein like)
- COA7 (cytochrome c oxidase assembly factor 7)
- FA2H (fatty acid 2-hydroxylase)
- TCTN2 (tectonic family member 2)
- LNPK (lunapark, ER junction formation factor)
- REPS1 (RALBP1 associated Eps domain containing 1)
- SLC25A46 (solute carrier family 25 member 46)
- NDUFAF2 (NADH:ubiquinone oxidoreductase complex assembly factor 2)
- MARS2 (methionyl-tRNA synthetase 2, mitochondrial)
- SFXN4 (sideroflexin 4)
- WDR81 (WD repeat domain 81)
- PRICKLE1 (prickle planar cell polarity protein 1)
- VWA3B (von Willebrand factor A domain containing 3B)
- SAMD9L (sterile alpha motif domain containing 9 like)
- BRAT1 (BRCA1 associated ATM activator 1)
- EBF3 (EBF transcription factor 3)
- JMJD8 (jumonji domain containing 8)
- TGM6 (transglutaminase 6)
- CCDC88C (coiled-coil and HOOK domain protein 88C)
